TP53INP1 (Homo sapiens): relations recorded in MSigDB transcription factor motif sets

TP53INP1 has its expression controlled by PAX2; SP1; YY1.